GO term: non-canonical inflammasome complex assembly
Species: Macaca mulatta
Database: Gene Ontology annotations
Description: The aggregation, arrangement and bonding together of a set of components to form a non-canonical inflammasome complex.
Identifier: GO:0160075
Parent terms: is a protein-containing complex assembly
Aspect: biological process
Evidence codes: IEA electronic annotation

Genes annotated directly (2):
- CASP4 (caspase 4): involved in, IEA
- NR4A1 (nuclear receptor subfamily 4 group A member 1): involved in, IEA
